Organism: Mus musculus
Source: SMPDB, Enrichment Map gene sets
Note: members projected from human orthologs

Genes (5):
Agxt, Aars2, Mpc1, Gpt, Pcx

Pathway: Pyruvate Carboxylase Deficiency
Identifier: SMP0000350
